Organism: Homo sapiens
Source: Enrichr library lncHUB lncRNA Co-Expression
Set type: genes whose expression correlates most with the named gene across public RNA-seq samples
Resource: https://amp.pharm.mssm.edu/lnchub/

Genes (100):
AGBL5, AGO3, AKAP19, ALG1L2, ANKRD36, ANKRD36B, ARRDC5, ATXN3, BCAM, BRD4, BTBD18, BTF3L4, C20orf204, C6orf163, CFAP47, CFAP54, CMTM7, CTU1, CTXN1, DOK5, DOK7, DUSP28, EBLN2, EMX2, FAM90A1,
FCHO1, FGF18, FOLR1, FZD3, GPR39, HOXB4, HOXD3, HOXD4, IER5L, IRAK1BP1, IRF2BPL, KCNK15, KLHL14, KLK7, LDB1, LIMS3, LRRTM1, LYPD1, LYPD6B, MAK, MED25, MEIS1, MTA1, MUC16, NPR1,
NXNL2, OST4, PHYKPL, PLEKHA3, PRMT2IP, PRR7, PRSS21, PTBP2, PTGS1, RAI2, RBM38, RESF1, RFX1, RNF150, RPS10, RPS10-NUDT3, RPS27A, SAMD10, SIMC1, SMIM8, SOX12, SOX17, SPDYE1, SPDYE16, SPDYE5,
SPON1, SPRY3, SYNGAP1, TAS2R13, TAS2R14, TEX22, TYW5, VDAC2, WDPCP, WDR49, WT1, ZBTB46, ZFP92, ZMYM3, ZNF414, ZNF467, ZNF493, ZNF503, ZNF506, ZNF529, ZNF579, ZNF580, ZNF660, ZNF709, ZNF738

Gene list: MEIS1-AS2
